Gene set: spindle midzone (GO:0051233)
Species: Caenorhabditis elegans
Database: WormEnrichr library Coexpression Predicted GO Cellular Component 2018
Set type: genes predicted for the term from their co-expression with genes already linked to it

Genes (30):
top-2 hcp-6 zen-4 swsn-2.2 cdk-1 npp-10 ani-1 lin-54 pcn-1 lex-1 pola-1 cyk-4 hcp-1 plk-1 mcm-4 tba-1 efl-1 ced-9 hcp-4 dscc-1 lin-53 pig-1 scc-1 isw-1 mcm-3
cdl-1 icp-1 tim-1 ulp-2 mes-4
